# response to mercury ion

Organism: Mus musculus
Source: Gene Ontology annotations
Aspect: biological process
Evidence codes: IEA electronic annotation; IMP mutant phenotype; ISO sequence orthology; ISS sequence or structural similarity

Any process that results in a change in state or activity of a cell or an organism (in terms of movement, secretion, enzyme production, gene expression, etc.) as a result of a mercury ion stimulus.

Genes annotated directly (9):
- Alad (aminolevulinate, delta-, dehydratase): involved in, IEA
- Tat (tyrosine aminotransferase): involved in, ISO; IEA
- mt-Cytb (cytochrome b, mitochondrial): involved in, ISO; IEA
- Gatm (glycine amidinotransferase (L-arginine:glycine amidinotransferase)): involved in, ISO
- Slc34a1 (solute carrier family 34 (sodium phosphate), member 1): involved in, ISO
- Abcc2 (ATP-binding cassette, sub-family C member 2): acts upstream of or within, IMP PMID:24039982; IMP (occurs in proximal straight tubule) PMID:25145654; ISS (occurs in proximal straight tubule) PMID:25145654
- Jund (jun D proto-oncogene, AP-1 transcription factor subunit): involved in, IEA
- Bsg (basigin): involved in, IEA
- Pgam2 (phosphoglycerate mutase 2): involved in, ISO; IEA

Further genes annotated to more specific terms (6):
- Fn1 (fibronectin 1)
- Park7 (Parkinson disease (autosomal recessive, early onset) 7)
- Aqp1 (aquaporin 1)
- Slc1a1 (solute carrier family 1 (neuronal/epithelial high affinity glutamate transporter, system Xag), member 1)
- Slc39a8 (solute carrier family 39 (metal ion transporter), member 8)
- Aqp2 (aquaporin 2)

Identifier: GO:0046689
Synonyms: response to mercury
Parent terms: is a response to metal ion
Child terms with annotated genes: detoxification of mercury ion (3); cellular response to mercury ion (4)
